iModulon: Rex-2 iModulon
Species: Staphylococcus aureus USA300
Database: iModulonDB, dataset staph_precise165
Regulator: Rex
Function: Misc. Metabolism
Category: regulatory
Overlap with the known regulon: precision 90%, recall 27%
Method: independent component analysis of an RNA expression compendium
Expression variance explained: 0.55%

Member genes:
- USA300HOU_RS00955: hypothetical protein [Function unknown]
- pflB (USA300HOU_RS01150): formate acetyltransferase [Energy production and conversion]
- ldH (USA300HOU_RS01245): L-lactate dehydrogenase [Energy production and conversion]
- USA300HOU_RS01620: formate/nitrite transporter [Inorganic ion transport and metabolism]
- adhP (USA300HOU_RS03215): zinc-dependent alcohol dehydrogenase [Energy production and conversion]
- alD (USA300HOU_RS07360): alanine dehydrogenase [Amino acid transport and metabolism]
- lctP (USA300HOU_RS12805): L-lactate permease [Energy production and conversion]
- cbiX (USA300HOU_RS12980): cobalamin biosynthesis protein CbiX [Coenzyme transport and metabolism]
- USA300HOU_RS13450: hypothetical protein
- ldhD (USA300HOU_RS13685): lactate dehydrogenase [Energy production and conversion]
